Organism: Homo sapiens
Source: ChEA3 tissue library, colon
Content: genes co-expressed with the factor in samples of this tissue

Co-expressed genes (300):
PHF14 LRBA CHRNG CEP295 SPICE1 TTC21B ANKRD36C TAS2R31 HRH3 RP11-174F8.1 AC005042.2 POLQ RP11-767L7.1 FIRRM TAS2R43 ADGRV1 RBM15 FADS1 BDP1 ANKRD36 KIF20B GDAP1 KNTC1 FSBP CENPE
OR2D3 RP11-289A15.1 GPR22 KRTAP3-1 ATAD5 NBAS ALDOC INSIG1 ALMS1 ACSL3 HSPD1P11 TAS2R63P TAS2R50 C1GALT1P1 PIK3C2A PHIP RPE65 TASP1 EPB41L5 TAS2R30 TAS2R46 RP11-173G21.1 ASPM RP11-201O14.1 CHD2
INVS TSGA10 ATR RIF1 TAS2R18P ANKRD26 STXBP5L MEGF11 FAT1 RAPGEF6 VPS26BP1 KDM5A AP004290.1 RP11-506H20.2 RP11-673D15.8 CHD7 AC159540.14 HMGCR RP11-384B12.3 ASCC3 ZGRF1 CHD6 TAS2R20 RP11-18B3.2 KIF24
PHF3 ULK4 SLK ANKRD36B POLA1 RTTN BRIP1 AC002543.2 BRWD1 PMEL CEP70 GPATCH2 SLC5A3 MIB1 DNAH14 MED9 BRCA2 TMEM161B ATP1B2 VPS13A MRE11 PEG10 AC026348.1 PAXBP1 OR10A4
ZNF292 PGAP1 SMG1P1 AC003989.4 OR7A19P PATJ KNL1 RP11-5N19.3 CTD-2560C21.1 GPHRB MGA SMG1P3 USP34 ACACA CHD1 RP11-1264N5.1 VTI1A ABT1P1 PPP1R9A CPSF6 NDUFA8P1 TAS2R19 RP11-608O8.2 CEP192 RP11-483E23.2
CTD-2566J3.2 CEP290 RP11-529G21.3 MARK3P1 MDN1 ARHGAP12 ZMYM2 KLHL41 CWF19L2 NEU1 RP11-420K10.1 OSBPL9 RPL17P17 CCSER1 ZNF644 ZNF207 HELLS TPR TMEM135 HSPA8P19 RP11-343C2.10 SULT1C2P2 CTC-455F18.3 TATDN2P2 LRRTM2
CCDC14 AC013410.1 AC012513.4 MTND4P15 AC069063.2 H2AC9P RP11-411G2.1 DLL3 NUTM2G PHF20L1 TACR3 AC097721.1 TATDN1P1 ATP1B1P1 RP11-320P11.1 PLEKHA8 GDF11 NF1 RFX3 RBM12B CHML ZNF782 CRYZP1 SAR1AP1 RP11-641C17.4
SC5D FBXO38 LTN1 KCTD4 SLC25A14P1 SOX2 DST H2BC8 UCHL5 SMG1P5 SNX13 ERCC6L2 IRGM CYP19A1 AC005477.1 ZNF407 PCM1 EXOC4 ZNF451 ALS2 PRELID1P3 PANK3 RP11-162G10.1 RP11-123G9.1 ACLY
OR51Q1 OR52D1 ZZZ3 OR51K1P OR51M1 SP3 H2AC8 CHM MIS18BP1 OR13K1P BIRC6 ATG12P2 SPANXN3 IDI1 RP11-25J3.2 ZNF608 PIGFP2 DNAH6 PTCD3 BTBD18 H4C10P CCDC18 OR13H1 MFSD1P1 KRT8P4
BTF3L4P4 STARD4 RALGAPA1 ESCO1 RP11-39E3.4 OR51I2 RP11-93M12.1 RP11-451F14.1 OR4F3 ZNF587B ZNG1A TP53BP1 RP3-406A7.5 ATRX MAP3K9 CENPI ZCCHC12 HMGCS1 AC009022.1 RP11-777B9.1 MTCO2P32 SLC25A36 HBS1L METTL21AP1 SEPTIN14P12
MSH3 THADA TTC3 AC092881.1 POLHP1 KCNMB2 IL1RAPL1 IFT80 AP000769.1 H4C7 AFG2A SCAPER OR51I1 RP11-507F16.1 ARID2 MED13 AC009310.1 ZNF460 CPLANE1 H4C13 RP11-553D4.2 DEPDC1 RSRC1 OLIG3 MRPL48P1
TVP23C IL36G ZRANB3 FOCAD RP11-403E24.1 BARD1 NAPB OR51A10P UBA6 VPS8 RPL23P4 OR51B6 C2orf78 INSYN2A RANBP17 PCP4L1 ABCC2 BNIP3 PPP6R3 GRIN2B RP3-344J20.1 TBC1D19 P4HA1 BLID ANAPC1

Transcription factor: INSM2 (INSM transcriptional repressor 2)
